cellular response to unfolded protein
Macaca mulatta, Gene Ontology annotations

Any process that results in a change in state or activity of a cell (in terms of movement, secretion, enzyme production, gene expression, etc.) as a result of an unfolded protein stimulus.

Identifier: GO:0034620
Parent terms: is a response to unfolded protein; is a cellular response to topologically incorrect protein
Child terms with annotated genes: endoplasmic reticulum unfolded protein response (48); mitochondrial unfolded protein response (3)
Aspect: biological process
Evidence codes: IBA biological aspect of ancestor; IEA electronic annotation; ISS sequence or structural similarity

Genes annotated directly (4):
- HSPB8 (heat shock protein family B (small) member 8): involved in, IBA; IEA
- OPTN (optineurin): involved in, IEA; ISS
- RHBDD1 (rhomboid domain containing 1): involved in, IBA; IEA
- TMBIM6 (transmembrane BAX inhibitor motif containing 6): involved in, IBA; IEA

Genes annotated directly: involved in, IEA (4):
- BAG3 (BAG cochaperone 3)
- ERN1 (endoplasmic reticulum to nucleus signaling 1)
- HSF1 (heat shock transcription factor 1)
- TM7SF3 (transmembrane 7 superfamily member 3)

Further genes annotated to more specific terms (50):
- CREB3 (cAMP responsive element binding protein 3)
- ATF6B (activating transcription factor 6 beta)
- OS9 (OS9 endoplasmic reticulum lectin)
- TBL2 (transducin beta like 2)
- ATF3 (activating transcription factor 3)
- AATF (apoptosis antagonizing transcription factor)
- HERPUD1 (homocysteine inducible ER protein with ubiquitin like domain 1)
- TMBIM4 (transmembrane BAX inhibitor motif containing 4)
- ERO1B (endoplasmic reticulum oxidoreductase 1 beta)
- EDEM2 (ER degradation enhancing alpha-mannosidase like protein 2)
- EDEM3 (ER degradation enhancing alpha-mannosidase like protein 3)
- PARP8 (poly(ADP-ribose) polymerase family member 8)
- ATF6 (activating transcription factor 6)
- ERO1A (endoplasmic reticulum oxidoreductase 1 alpha)
- WFS1 (wolframin ER transmembrane glycoprotein)
- PARP16 (poly(ADP-ribose) polymerase family member 16)
- RHBDD2 (rhomboid domain containing 2)
- DNAJC10 (DnaJ heat shock protein family (Hsp40) member C10)
- RPAP2 (RNA polymerase II associated protein 2)
- RTCB (RNA 2',3'-cyclic phosphate and 5'-OH ligase)
- NFE2L2 (NFE2 like bZIP transcription factor 2)
- SERP1 (stress associated endoplasmic reticulum protein 1)
- SIRT1 (sirtuin 1)
- HERPUD2 (HERPUD family member 2)
- PTPN1 (protein tyrosine phosphatase non-receptor type 1)
- TMTC4 (transmembrane O-mannosyltransferase targeting cadherins 4)
- SERP2 (stress associated endoplasmic reticulum protein family member 2)
- CDK5RAP3 (CDK5 regulatory subunit associated protein 3)
- YOD1 (YOD1 deubiquitinase)
- AMFR (autocrine motility factor receptor)
- ERLEC1 (endoplasmic reticulum lectin 1)
- ABCB10 (ATP binding cassette subfamily B member 10)
- DERL1 (derlin 1)
- XBP1 (X-box binding protein 1)
- QRICH1 (glutamine rich 1)
- DERL3 (derlin 3)
- DDIT3 (DNA damage inducible transcript 3)
- HSPA5 (heat shock protein family A (Hsp70) member 5)
- RNF7 (ring finger protein 7)
- LOC693438 (heat shock 60kDa protein 1 (chaperonin)-like)
- TSLIG1 (tRNA splicing ligase complex subunit 1)
- DERL2 (derlin 2)
- ATF4 (activating transcription factor 4)
- EIF2S1 (eukaryotic translation initiation factor 2 subunit alpha)
- PKM (pyruvate kinase M1/2)
- HSPD1 (heat shock protein family D (Hsp60) member 1)
- EIF2AK3 (eukaryotic translation initiation factor 2 alpha kinase 3)
- DNAJC3 (DnaJ heat shock protein family (Hsp40) member C3)
- ERN2 (endoplasmic reticulum to nucleus signaling 2)
- MANF (mesencephalic astrocyte derived neurotrophic factor)
